Disease: mucopolysaccharidosis Ih
Species: Mus musculus
Database: Alliance of Genome Resources disease annotations
Description: A mucopolysaccharidosis I characterized by a severe phenotype that includes dysostosis multiplex, cognitive impairment, heart disease, respiratory problems, corneal clouding, hepatosplenomegaly, coarse facies and reduced life expectancy that has material basis in homozygous or compound heterozygous mutation in the IDUA gene on chromosome 4p16.3.
Identifier: DOID:0111390
Synonyms: dysostosis multiplex; dysostosis multiplex syndrome; Gargoylism; Gargoylisms; Hurler's Disease; Hurler's Syndrome
Parent terms: is a autosomal recessive disease; is a mucopolysaccharidosis I
Evidence codes: IEA electronic annotation

Associated genes (1):
- Idua (iduronidase, alpha-L): implicated via orthology, IEA based on IDUA (Hsa)
